negative cofactor 2 complex
Macaca mulatta, Gene Ontology annotations

A heterodimeric protein complex that can stably associate with TATA-binding protein on promoters, thereby preventing the assembly of transcription factors TFIIA and TFIIB and leading to repression of RNA polymerase II transcription. The two subunits, NC2alpha (Drap1) and NC2beta (Dr1), dimerize through histone fold domains of the H2A/H2B type present in the amino termini.

Identifier: GO:0017054
Parent terms: is a RNA polymerase II transcription repressor complex
Aspect: cellular component
Evidence codes: IBA biological aspect of ancestor; IEA electronic annotation

Genes annotated directly (2):
- DR1 (down-regulator of transcription 1): part of, IEA
- DRAP1 (DR1 associated protein 1): part of, IBA; IEA
